# 18199535-Table2

Organism: Homo sapiens
Source: Harmonizome dataset GeneSigDB Published Gene Signatures
Set type: PubMedID
Association: gene-PubMedID associations by PubMedID of publication reporting gene signature
Measurement: association by data aggregation

Genes (29):
- CTSD (cathepsin D)
- CDK1 (cyclin dependent kinase 1)
- TNFRSF10B (TNF receptor superfamily member 10b)
- SDC2 (syndecan 2)
- PTPN7 (protein tyrosine phosphatase non-receptor type 7)
- TRIM22 (tripartite motif containing 22)
- SLA (Src like adaptor)
- COX7B (cytochrome c oxidase subunit 7B)
- PTPRC (protein tyrosine phosphatase receptor type C)
- CD37 (CD37 molecule)
- CCNB1 (cyclin B1)
- XPC (XPC complex subunit, DNA damage recognition and repair factor)
- BUB1 (BUB1 mitotic checkpoint serine/threonine kinase)
- IL2RG (interleukin 2 receptor subunit gamma)
- DDB2 (damage specific DNA binding protein 2)
- TOM1L1 (target of myb1 like 1 membrane trafficking protein)
- ATF3 (activating transcription factor 3)
- ZNF22 (zinc finger protein 22)
- RNMT (RNA guanine-7 methyltransferase)
- CCNB2 (cyclin B2)
- HSP90B1 (heat shock protein 90 beta family member 1)
- PLK1 (polo like kinase 1)
- KIF23 (kinesin family member 23)
- MDM2 (MDM2 proto-oncogene)
- PLK2 (polo like kinase 2)
- PHLDA3 (pleckstrin homology like domain family A member 3)
- EDNRA (endothelin receptor type A)
- CD48 (CD48 molecule)
- LCP2 (lymphocyte cytosolic protein 2)

Study: PMID:18199535
Link: http://genesigdb.org/genesigdb/signaturedetail.jsp?signatureId=18199535-Table2
